Set: episode
Species: Homo sapiens
Database: Harmonizome dataset GeneRIF Biological Term Annotations
Set type: biological term
Association: gene-biological term associations from literature-supported statements describing functions of genes
Measurement: association by literature curation

Genes (48):
- BDNF (brain derived neurotrophic factor)
- TCF4 (transcription factor 4)
- GSTT1 (glutathione S-transferase theta 1)
- NPPB (natriuretic peptide B)
- HP (haptoglobin)
- APOE (apolipoprotein E)
- IL1RN (interleukin 1 receptor antagonist)
- ACE (angiotensin I converting enzyme)
- CALCA (calcitonin related polypeptide alpha)
- RYR1 (ryanodine receptor 1)
- FGF2 (fibroblast growth factor 2)
- IGF1 (insulin like growth factor 1)
- CPT2 (carnitine palmitoyltransferase 2)
- KCNN4 (potassium calcium-activated channel subfamily N member 4)
- RBP4 (retinol binding protein 4)
- SLC6A4 (solute carrier family 6 member 4)
- F5 (coagulation factor V)
- CCL5 (C-C motif chemokine ligand 5)
- XBP1 (X-box binding protein 1)
- CXCL1 (C-X-C motif chemokine ligand 1)
- ADIPOQ (adiponectin, C1Q and collagen domain containing)
- TGFB1 (transforming growth factor beta 1)
- TNF (tumor necrosis factor)
- CD14 (CD14 molecule)
- ADAMTS13 (ADAM metallopeptidase with thrombospondin type 1 motif 13)
- IL6 (interleukin 6)
- F2 (coagulation factor II, thrombin)
- TNNI3 (troponin I3, cardiac type)
- ICAM1 (intercellular adhesion molecule 1)
- DPP4 (dipeptidyl peptidase 4)
- VCAM1 (vascular cell adhesion molecule 1)
- CST3 (cystatin C)
- GSTM1 (glutathione S-transferase mu 1)
- VWF (von Willebrand factor)
- NGF (nerve growth factor)
- IL1B (interleukin 1 beta)
- HSPD1 (heat shock protein family D (Hsp60) member 1)
- APOA1 (apolipoprotein A1)
- IL10 (interleukin 10)
- DRD2 (dopamine receptor D2)
- GFAP (glial fibrillary acidic protein)
- IL18 (interleukin 18)
- CYP2D6 (cytochrome P450 family 2 subfamily D member 6 (gene/pseudogene))
- NRG1 (neuregulin 1)
- SLC1A2 (solute carrier family 1 member 2)
- JAK2 (Janus kinase 2)
- IL2RA (interleukin 2 receptor subunit alpha)
- HLA-G (major histocompatibility complex, class I, G)
